nasopharyngeal disease
Caenorhabditis elegans, Alliance of Genome Resources disease annotations

Pathological processes involving the NASOPHARYNX.

Identifier: DOID:9561
Synonyms: Diseases of Nasopharynx; nasopharyngeal diseases; Nasopharynx Disease; Nasopharynx Diseases
Parent terms: is a Pharyngeal Diseases; is a upper respiratory tract disease
Child terms with annotated genes: nasopharyngitis (2); Nasopharyngeal Neoplasms (95)
Evidence codes: IEA electronic annotation

Associated genes (2):
- ctps-1 (CTP synthase): marker via orthology, IEA based on CTPS1 (Hsa)
- cyd-1 (G1/S-specific cyclin-D): implicated via orthology, IEA based on CCND1 (Hsa)

Further genes annotated to more specific terms (96):
set-16 cyp-34A9 dach-1 src-2 xpc-1 gst-10 rac-2 ddr-2 egl-15 lev-9 F59F5.3 cyn-2 brc-1 cyp-33B1 nmr-2 cyp-35C1 T13H5.8 ver-4 gpx-3 cyp-33C5 snr-5 fubl-4 cyp-33C9 cyp-35A1 cyp-33A1
pmk-2 efn-2 cyp-35B3 crt-1 din-1 cyp-35A4 gst-23 unc-38 atm-1 cyn-3 cyp-33C6 ver-1 src-1 cyp-35A3 cyp-33C11 cyp-34A1 cyp-35D1 unc-63 ced-9 cyp-34A2 efn-3 cyp-33C3 let-23 cyp-35A2 cyp-33C2
efn-4 tcab-1 cyp-33D1 fubl-1 cyp-33C12 pmk-1 cyp-33C8 cyp-35B1 cyp-34A5 snr-7 cyp-36A1 let-526 cyp-34A7 acr-8 cyp-23A1 mkk-4 cyp-35B2 cyp-33C1 sek-6 snr-6 ver-3 ptc-1 cyp-33C4 cyn-1 ptc-3
fubl-2 gap-2 cyp-34A10 cyn-7 vab-2 cyp-33E2 trpa-1 cyp-33C7 cyp-33E1 cyp-33D3 F11E6.8 cyp-35A5 atl-1 cyp-34A6 T22F3.12 snr-3 fubl-3 trt-1 sta-1 mes-2 cyp-34A8
